Organism: Homo sapiens
Source: Harmonizome dataset KEGG Pathways
Set type: pathway
Association: protein-pathway associations from curated pathways
Measurement: association by literature curation

Genes (53):
- AKT1 (AKT serine/threonine kinase 1)
- E2F2 (E2F transcription factor 2)
- CDKN2A (cyclin dependent kinase inhibitor 2A)
- RXRB (retinoid X receptor beta)
- E2F1 (E2F transcription factor 1)
- RXRG (retinoid X receptor gamma)
- NRAS (NRAS proto-oncogene, GTPase)
- RB1 (RB transcriptional corepressor 1)
- ARAF (A-Raf proto-oncogene, serine/threonine kinase)
- RARB (retinoic acid receptor beta)
- GRB2 (growth factor receptor bound protein 2)
- FHIT (fragile histidine triad diadenosine triphosphatase)
- PRKCG (protein kinase C gamma)
- RXRA (retinoid X receptor alpha)
- CDK6 (cyclin dependent kinase 6)
- PIK3CA (phosphatidylinositol-4,5-bisphosphate 3-kinase catalytic subunit alpha)
- MAPK3 (mitogen-activated protein kinase 3)
- CASP9 (caspase 9)
- TGFA (transforming growth factor alpha)
- PIK3R1 (phosphoinositide-3-kinase regulatory subunit 1)
- FOXO3 (forkhead box O3)
- PIK3CB (phosphatidylinositol-4,5-bisphosphate 3-kinase catalytic subunit beta)
- PIK3R2 (phosphoinositide-3-kinase regulatory subunit 2)
- PRKCA (protein kinase C alpha)
- CCND1 (cyclin D1)
- STK4 (serine/threonine kinase 4)
- PIK3CG (phosphatidylinositol-4,5-bisphosphate 3-kinase catalytic subunit gamma)
- TP53 (tumor protein p53)
- PIK3R3 (phosphoinositide-3-kinase regulatory subunit 3)
- ERBB2 (erb-b2 receptor tyrosine kinase 2)
- PIK3CD (phosphatidylinositol-4,5-bisphosphate 3-kinase catalytic subunit delta)
- EGFR (epidermal growth factor receptor)
- PLCG1 (phospholipase C gamma 1)
- BAD (BCL2 associated agonist of cell death)
- PLCG2 (phospholipase C gamma 2)
- PDPK1 (3-phosphoinositide dependent protein kinase 1)
- AKT3 (AKT serine/threonine kinase 3)
- MAP2K2 (mitogen-activated protein kinase kinase 2)
- BRAF (B-Raf proto-oncogene, serine/threonine kinase)
- EGF (epidermal growth factor)
- MAPK1 (mitogen-activated protein kinase 1)
- MAP2K1 (mitogen-activated protein kinase kinase 1)
- KRAS (KRas proto-oncogene, GTPase)
- RASSF1 (Ras association domain family member 1)
- SOS2 (SOS Ras/Rho guanine nucleotide exchange factor 2)
- PIK3R5 (phosphoinositide-3-kinase regulatory subunit 5)
- E2F3 (E2F transcription factor 3)
- HRAS (HRas proto-oncogene, GTPase)
- SOS1 (SOS Ras/Rac guanine nucleotide exchange factor 1)
- AKT2 (AKT serine/threonine kinase 2)
- CDK4 (cyclin dependent kinase 4)
- RASSF5 (Ras association domain family member 5)
- RAF1 (Raf-1 proto-oncogene, serine/threonine kinase)

Set: non small cell lung cancer
A heterogeneous aggregate of at least three distinct histological types of lung cancer, including SQUAMOUS CELL CARCINOMA; ADENOCARCINOMA; and LARGE CELL CARCINOMA. They are dealt with collectively because of their shared treatment strategy. (Experimental Factor Ontology, EFO_0003060)
